STRADB (STE20 related adaptor beta)
Homo sapiens, KEA3, ARCHS4.coexp library

Content: genes co-expressed with the kinase across public RNA-seq samples

Co-expressed genes (300):
JAK2 LILRA1 PPM1A TLR4 MPP1 RFESD MCTP2 NCOA4 SELENBP1 FOXO4 MGAM RIPOR2 ALAD FCGR3B ADGRE3 FGD3 RPIA FBXL5 SPI1 TSPO2 USP12 HBG2 CFP RXRA LRRK2
GYPB NLRP12 NCF1C BCL2L1 FYB1 SLC45A4 UBA52 CD46P1 SMIM1 MAPK14 FPR1 LYN NLRC4 FRAT2 UBE2H GATA1 CEACAM3 UBXN6 CDC34 GYPC SEC14L1 THEMIS2 JAML TMEM154 CTSS
BNIP3L MBOAT2 RNF11 GLRX5 CSF2RB ADAM8 GPR146 H3-3A GYPE FGR AQP9 LILRA2 PLBD1 MYO1F IL6R CHST15 XPO6 FRAT1 PCGF5 NFAM1 RILP PIM1 DOCK8 CPPED1 CYP4F3
TRAK2 TCP11L2 NCF2 MTMR3 ITM2B BPGM TXNIP ATG16L2 FLACC1 CCR3 HMBS SSH2 ADGRG3 SLFN14 CAT MEGF9 VNN2 SPATA20P1 TLR8 WAS SLC4A1 MNDA MORC3 KEL FGL2
DDX60L FAM117A SPTB MAP2K3 TRANK1 RHCE CXCR1 HBA1 SIRPB1 DPM2 LRRC25 TNFRSF10C B3GNT8 ST6GALNAC4 OAZ1 ZER1 RNF149 MFSD2B DPEP2 GCA MXI1 MEFV PSMF1 FECH FPR2
TRIM10 BMP2K IL17RA HEMGN IFIT1B MARF1 DOCK11 CXCR2 RNF10 SORL1 VCF1 RBM38 NCF1B MICAL2 AKNA ARHGAP30 RANBP10 PICALM RASSF2 NCF1 P2RY13 HPS1 NHSL2 DMTN SMAP2
FAM157A PTPRJ NADK KLF1 TESC RIOK3 AHSP TANGO2 PYGL JAZF1 SNCA SLC25A37 EPB41 VASP HBG1 UBB CCR2 ANKRD36BP2 OR2W3 KAT2B TLR6 EPB42 ATM ERMAP NIBAN1
CA1 BSG XPO7 IGF2R MSRB1 ABHD5 FBXO7 BAG1 KCNE3 RNF123 CHPT1 HCG27 CR1L PLXNC1 SECTM1 GSPT1 XK MKRN1 SLC25A39 TBCEL GYPA LRP10 ZBTB34 TMEM140 HAGH
MIMS2 YPEL3 TMCC2 TLR1 SWT1 FBXO9 NPL HBD ABTB1 MBNL3 ZDHHC18 UBR2 NPRL3 SHARPIN TMEM86B TLCD4 USP15 WNK1 TFDP1 GUCD1 STAT5B SMCHD1 ARHGAP25 MARCHF8 NATD1
HBA2 E2F2 FAXDC2 RESF1 WIPF1 PHOSPHO1 HCK HBB MXD1 ICAM3 WDTC1 LYST SPTA1 BLVRB PADI4 STK40 EIF4E3 EIF2AK1 E2F3P1 GPSM3 TENT5C S1PR4 GUK1 UROS WDR26
PROK2 SOX6 ARRB2 MMP25 FKBP8 OSBP2 TRIM58 CR1 YOD1 SLC22A4 GLT1D1 SIGLEC5 KDM7A ANK1 DCAF12 GMPR ASCC2 SELL RHAG PRDX2 RASGRP4 NFE2 PAQR9 YBX3 CLEC12A
HBM HBQ1 FOXO3 MARCHF2 ALAS2 LILRB3 TREML2 CYTH4 SIAH2 LYL1 DYSF ADIPOR1 CNPPD1 GRK6 MED25 KY SIRPB2 ATOSB ABCB10 FFAR2 R3HDM4 GVINP1 LPIN2 DPYD TAL1
